Signature: Ovarian_LePage06_18genes
Species: Homo sapiens
Database: GeneSigDB
Description: Table 3 Description of 18 genes forming the ovarian tumour classifier
Tissue: Ovarian
Study organism: Human
Platform: affy_HuGeneFL
Source paper: PMID 16421595, Table31

Genes (16):
ADORA2B, ATP1B1, ATXN2L, BST2, CELA3A, CSRP2, DENND2B, HOXB7, ITPR3, MAPRE2, MARCKS, MNX1, MSLN, PLN, PRNP, RAPGEF3
